Wwp1 (WW domain containing E3 ubiquitin protein ligase 1)
Mus musculus, TFLink, small-scale evidence

Targets (1):
- Trp53 (transformation related protein 53): inferred by curator [TRRUST]; PMID 16924229, 29087512
